# Eosinophils

Organism: Homo sapiens
Source: Harmonizome dataset dbGAP Gene-Trait Associations
Set type: trait
Association: gene-trait associations curated from genetic association studies
Measurement: genetic association by data aggregation from genome-wide association and other genetic association studies

Genes (46):
- SH2B3 (SH2B adaptor protein 3)
- IL33R (interleukin 33 receptor)
- WDR36 (WD repeat domain 36)
- PCNX2 (pecanex 2)
- TNXB (tenascin XB)
- SOCS6 (suppressor of cytokine signaling 6)
- NFATC1 (nuclear factor of activated T cells 1)
- SLC9A4 (solute carrier family 9 member A4)
- SNTG2 (syntrophin gamma 2)
- STYK1 (STY kinase 1)
- THRAP3P1 (THRAP3 pseudogene 1)
- ULK4 (unc-51 like kinase 4)
- TTC7A (tetratricopeptide repeat domain 7A)
- CARINH (colitis associated IRF1 antisense regulator of intestinal homeostasis)
- SYN3 (synapsin III)
- SMARCA4 (SWI/SNF related BAF chromatin remodeling complex subunit ATPase 4)
- GRIN2A (glutamate ionotropic receptor NMDA type subunit 2A)
- PTPRD (protein tyrosine phosphatase receptor type D)
- SCHIP1 (schwannomin interacting protein 1)
- TTC27 (tetratricopeptide repeat domain 27)
- SORCS2 (sortilin related VPS10 domain containing receptor 2)
- PDE9A (phosphodiesterase 9A)
- GLIS3 (GLIS family zinc finger 3)
- RBFOX1 (RNA binding fox-1 homolog 1)
- ROBO2 (roundabout guidance receptor 2)
- DNMT3B (DNA methyltransferase 3 beta)
- FOXP1 (forkhead box P1)
- PDE11A (phosphodiesterase 11A)
- PHACTR2 (phosphatase and actin regulator 2)
- DAB1 (DAB adaptor protein 1)
- DOCK2 (dedicator of cytokinesis 2)
- TENM3 (teneurin transmembrane protein 3)
- MTHFD1 (methylenetetrahydrofolate dehydrogenase, cyclohydrolase and formyltetrahydrofolate synthetase 1)
- CDH11 (cadherin 11)
- MPPED2 (metallophosphoesterase domain containing 2)
- ERC2 (ELKS/RAB6-interacting/CAST family member 2)
- CARM1 (coactivator associated arginine methyltransferase 1)
- C19orf38 (chromosome 19 open reading frame 38)
- ABCA1 (ATP binding cassette subfamily A member 1)
- CDH2 (cadherin 2)
- SGCZ (sarcoglycan zeta)
- RBM18 (RNA binding motif protein 18)
- ANLN (anillin, actin binding protein)
- FAM149A (family with sequence similarity 149 member A)
- UBASH3A (ubiquitin associated and SH3 domain containing A)
- MEIS2 (Meis homeobox 2)
